# inclusion

Organism: Homo sapiens
Source: Harmonizome dataset GeneRIF Biological Term Annotations
Set type: biological term
Association: gene-biological term associations from literature-supported statements describing functions of genes
Measurement: association by literature curation

Genes (185):
STX3, SLC25A4, TBK1, CRYAB, EPM2A, CXCL8, MAVS, GSN, GLA, RAB8A, LMNA, CLU, FAS, IRF3, FOXL2, DNM1, BCL2L11, PCA3, CPSF1, TNFRSF1A, EGFR, IST1, NUB1, CCDC88A, GNAS,
KLK2, NPPB, SNCAIP, MUTYH, SRSF11, CFTR, TNPO1, PLN, MLH1, HNRNPC, TOMM40, GNE, NSF, TARDBP, ST13, NME1, MYD88, FOXA2, GBF1, CYP3A4, BAD, INA, DMD, UCHL1, IFNG,
CCL5, SNCA, SUMO1, UCP2, AFP, APOE, EDNRA, H2AB2, SERPINI1, GAA, STX6, VAMP4, HLA-DRB1, VCP, HSP90AA1, KLK3, TRA2A, LDLR, CASP2, TOR1A, APBA1, HNRNPL, UNG, TRIM5, DROSHA,
CD200, ATXN1, MYL7, PRKACA, RAB4A, GIP, RYR1, GYPA, THBS1, PTBP1, APOM, SPAST, ELP1, RAF1, LILRB1, CSNK2B, FGFR2, FUS, RBM45, GAN, TLR2, EPB41, FGB, SMN2, CD47,
NCOA4, FN1, MNDA, IL12RB1, UGT1A1, CGAS, DYRK1A, LDB3, MAPT, CD63, TPM3, CERT1, DEFB103B, TREX1, GFAP, ATM, SIAH1, ANXA10, SOD1, HLA-DRB3, BICD1, CST3, VIL1, TRA2B, HNRNPA2B1,
SRSF6, TP63, NEDD8, XBP1, BSPH1, INSR, LRRK2, RBMY1A1, IKBKE, RBFOX2, SRSF1, RBFOX1, NOTCH4, CYP2C19, MST1R, COL4A1, GSK3B, ADD1, SPAG11B, IL7R, SRSF2, TIA1, IFIH1, CTCF, PABPN1,
CALB2, MAP1LC3A, HSPBP1, MYO5B, NPM1, HTT, CALCA, NCAM1, HNRNPA1, SPG7, BCL2, PSMB4, SRSF3, CHM, CD36, MBNL1, TG, MYH9, MTOR, VEGFA, CELF1, ITGB2, NEFH, FGG, ADAM17,
SFRP1, MTRR, SQSTM1, CD59, KCNK5, LRRK1, POLR2A, PLA2G7, TMBIM6, KRT20
